Relations of Homo sapiens GFPT1 in curated interaction databases, through Pathway Commons

GFPT1 interacts with AAR2 (BioGRID) [PMID 28515276]; ABCC6 (BioGRID) [PMID 29704455]; ACADM (BioGRID) [PMID 26344197]; AGR2 (BioGRID) [PMID 30575818]; AHSA1 (BioGRID) [PMID 26344197]; ARHGAP1 (BioGRID) [PMID 26344197]; ARHGAP24 (BioGRID) [PMID 36168627]; ASNS (BioGRID) [PMID 26344197]; ATP5F1B (BioGRID) [PMID 26344197]; BAG5 (BioGRID) [PMID 32850835]; BIRC3 (BioGRID) [PMID 30948266]; BMPR1A (BioGRID) [PMID 27684187]; BRD4 (BioGRID) [PMID 32416067]; CAD (BioGRID) [PMID 26344197]; CARS1 (BioGRID) [PMID 22863883]; CCNF (BioGRID) [PMID 36114006]; CCT6A (BioGRID) [PMID 26344197]; CCT8 (BioGRID) [PMID 26344197]; CDK9 (BioGRID) [PMID 27684187]; CFTR (IntAct/BioGRID) [PMID 26618866, 36012204]; CHMP4B (BioGRID) [PMID 31586073]; CIT (BioGRID) [PMID 31586073]; CRK (BioGRID) [PMID 26344197]; CSNK1A1 (BioGRID) [PMID 27684187]; CTNNB1 (BioGRID) [PMID 27684187].
GFPT1 interacts with CUL3 (BioGRID) [PMID 35563538]; CUL4A (BioGRID) [PMID 32235678]; CUL7 (BioGRID) [PMID 31343991]; DARS1 (BioGRID) [PMID 26344197]; DCP2 (BioGRID) [PMID 24778252]; DDX39B (BioGRID) [PMID 35973989]; DDX3X (BioGRID) [PMID 34445801]; DNAAF5 (BioGRID) [PMID 26344197]; DPF2 (BioGRID) [PMID 28533407]; DSCAM (IntAct) [PMID 35914814]; EFTUD2 (BioGRID) [PMID 28515276]; EGLN3 (BioGRID) [PMID 26972000]; ELAVL1 (BioGRID) [PMID 19322201]; EMC1 (BioGRID) [PMID 27342126]; EP300 (BioGRID) [PMID 33742100]; FAM169BP (BioGRID) [PMID 33961781]; FASN (BioGRID) [PMID 26344197]; FBXW7 (BioGRID) [PMID 33658012]; FLT1 (IntAct/BioGRID) [PMID 35384245]; FMR1 (IntAct) [PMID 31413325]; G3BP1 (BioGRID) [PMID 26777405]; GARS1 (BioGRID) [PMID 22863883, 26344197]; GFPT2 (IntAct/BioGRID) [PMID 28514442, 33961781]; GSK3B (BioGRID) [PMID 30711629]; H4C1 (BioGRID) [PMID 22863883].
GFPT1 interacts with H4C11 (BioGRID) [PMID 22863883]; H4C12 (BioGRID) [PMID 22863883]; H4C13 (BioGRID) [PMID 22863883]; H4C14 (BioGRID) [PMID 22863883]; H4C15 (BioGRID) [PMID 22863883]; H4C16 (BioGRID) [PMID 22863883]; H4C2 (BioGRID) [PMID 22863883]; H4C3 (BioGRID) [PMID 22863883]; H4C4 (BioGRID) [PMID 22863883]; H4C5 (BioGRID) [PMID 22863883]; H4C6 (BioGRID) [PMID 22863883]; H4C8 (BioGRID) [PMID 22863883]; H4C9 (BioGRID) [PMID 22863883]; HDAC2 (BioGRID) [PMID 30737378]; HDAC6 (BioGRID) [PMID 35676659]; HDLBP (BioGRID) [PMID 36244648]; HLA-B (IntAct) [PMID 17353931]; HOOK3 (BioGRID) [PMID 28718761]; HSCB (IntAct/BioGRID) [PMID 28380382]; HSPA8 (BioGRID) [PMID 27684187, 32687490]; HSPB1 (BioGRID) [PMID 30669930]; IARS1 (BioGRID) [PMID 26344197]; INS (BioGRID) [PMID 32457219]; JUN (IntAct) [PMID 25609649]; KDF1 (BioGRID) [PMID 32239614].
GFPT1 interacts with KHSRP (BioGRID) [PMID 22863883]; KIF14 (BioGRID) [PMID 31586073]; KIF23 (BioGRID) [PMID 31586073]; KPNA6 (BioGRID) [PMID 22863883]; LDHB (BioGRID) [PMID 26344197]; LMBR1L (BioGRID) [PMID 31073040]; LRP1 (IntAct/BioGRID) [PMID 28514442]; LRRK2 (IntAct) [PMID 31046837]; MAPK8 (IntAct/BioGRID) [PMID 21988832]; MAPT (BioGRID) [PMID 36634849]; MARS1 (BioGRID) [PMID 26344197]; MCM2 (BioGRID) [PMID 25963833]; MCM7 (IntAct) [PMID 23764002]; MMGT1 (BioGRID) [PMID 27342126]; MTCH2 (BioGRID) [PMID 27684187]; MTMR7 (BioGRID) [PMID 28675297]; MYC (IntAct/BioGRID) [PMID 21150319, 29467282]; NAA40 (BioGRID) [PMID 33916271]; NCBP1 (BioGRID) [PMID 22863883]; NIN (BioGRID) [PMID 28718761]; NMD3 (BioGRID) [PMID 26344197]; NR3C1 (BioGRID) [PMID 31182584]; NTRK1 (BioGRID) [PMID 25921289]; OPTN (BioGRID) [PMID 33545068]; OSBP (BioGRID) [PMID 22863883].
GFPT1 interacts with OTULIN (BioGRID) [PMID 36398858]; PFDN4 (BioGRID) [PMID 26344197]; PFDN5 (BioGRID) [PMID 26344197]; PHB1 (BioGRID) [PMID 27025967]; PIH1D1 (BioGRID) [PMID 28515276]; PLD6 (BioGRID) [PMID 35007762]; PLEKHA4 (BioGRID) [PMID 31091453]; POC5 (IntAct/BioGRID) [PMID 26638075]; PPP2R1A (BioGRID) [PMID 26344197]; PRKAA2 (IntAct/BioGRID) [PMID 20562859]; PRKAB2 (BioGRID) [PMID 20562859]; PRKCA (HPRD) [PMID 10806197]; PRKN (BioGRID) [PMID 35256949, 35509820]; PRMT3 (BioGRID) [PMID 22863883]; PRPS2 (BioGRID) [PMID 24981860]; PSMC2 (BioGRID) [PMID 26344197]; PSMC4 (BioGRID) [PMID 26344197]; PSMD2 (BioGRID) [PMID 26344197]; PSMD3 (BioGRID) [PMID 26344197]; PSMD4 (BioGRID) [PMID 26344197]; RAF1 (BioGRID) [PMID 36244648]; RBX1 (BioGRID) [PMID 22863883]; RNF113A (BioGRID) [PMID 35819319]; RNF123 (BioGRID) [PMID 29676528]; RNF126 (BioGRID) [PMID 26508657].
GFPT1 interacts with RO60 (BioGRID) [PMID 22863883]; SEC23A (BioGRID) [PMID 22863883]; SETD3 (BioGRID) [PMID 26344197]; SF1 (BioGRID) [PMID 22863883]; SIRT6 (BioGRID) [PMID 26186194, 33961781, 34244565]; SIRT7 (BioGRID) [PMID 22586326]; SMYD2 (IntAct/BioGRID) [PMID 24981860]; SNCA (BioGRID) [PMID 36634849]; SOCS6 (BioGRID) [PMID 28883622]; SPRTN (BioGRID) [PMID 33567341]; TARS1 (BioGRID) [PMID 26344197]; TCTN1 (IntAct/BioGRID) [PMID 26638075]; TEX101 (IntAct/BioGRID) [PMID 30097533]; TGFB1 (BioGRID) [PMID 27684187]; TIPARP (BioGRID) [PMID 35439318]; TMPO (BioGRID) [PMID 28902428]; TRIM28 (BioGRID) [PMID 29955894]; TRIM6 (BioGRID) [PMID 31992359]; TRIM67 (BioGRID) [PMID 36215168]; TTC1 (BioGRID) [PMID 22863883]; TTC27 (BioGRID) [PMID 26344197]; UBA1 (BioGRID) [PMID 26344197]; UBC (BioGRID) [PMID 27182664]; UNK (BioGRID) [PMID 25737280]; VIRMA (BioGRID) [PMID 29507755].
GFPT1 interacts with WDR5 (BioGRID) [PMID 33022573]; WWOX (BioGRID) [PMID 30619736]; WWP2 (BioGRID) [PMID 31048545]; XPO1 (BioGRID) [PMID 26344197]; XPO7 (BioGRID) [PMID 22863883]; ZDHHC5 (IntAct) [PMID 31402609]; ZNF423 (BioGRID) [PMID 33961781]; ZRANB1 (BioGRID) [PMID 35944360].